Gene set: Congenital adrenal hyperplasia due to cytochrome P450 oxidoreductase deficiency ORPHA:95699
Species: Homo sapiens
Database: Enrichr library Orphanet Augmented 2021
Set type: genes associated with a disease
Resource: http://www.orphadata.org/

Genes (101):
- ARFGAP1 (ARF GTPase activating protein 1)
- SLC4A2 (solute carrier family 4 member 2)
- GALE (UDP-galactose-4-epimerase)
- AAMP (angio associated migratory cell protein)
- RASSF7 (Ras association domain family member 7)
- GALK1 (galactokinase 1)
- PGAP3 (post-GPI attachment to proteins phospholipase 3)
- SDF4 (stromal cell derived factor 4)
- FBXW5 (F-box and WD repeat domain containing 5)
- E4F1 (E4F transcription factor 1)
- SLC33A2 (solute carrier family 33 member 2)
- CLUH (CLUH binding protein of NUMT mRNA)
- TBL3 (transducin beta like 3)
- UQCRC1 (ubiquinol-cytochrome c reductase core protein 1)
- PUF60 (poly(U) binding splicing factor 60)
- TUFM (Tu translation elongation factor, mitochondrial)
- AGPAT2 (1-acylglycerol-3-phosphate O-acyltransferase 2)
- TM9SF1 (transmembrane 9 superfamily member 1)
- CHMP1A (charged multivesicular body protein 1A)
- GPS1 (G protein pathway suppressor 1)
- MAN1B1 (mannosidase alpha class 1B member 1)
- SLC38A10 (solute carrier family 38 member 10)
- ISOC2 (isochorismatase domain containing 2)
- FASTK (Fas activated serine/threonine kinase)
- INTS5 (integrator complex subunit 5)
- ASL (argininosuccinate lyase)
- NR2F6 (nuclear receptor subfamily 2 group F member 6)
- SKIC2 (SKI2 subunit of superkiller complex)
- CTSD (cathepsin D)
- TMEM205 (transmembrane protein 205)
- TMEM115 (transmembrane protein 115)
- MPDU1 (mannose-P-dolichol utilization defect 1)
- RHBDD2 (rhomboid domain containing 2)
- SLC52A2 (solute carrier family 52 member 2)
- BRAT1 (BRCA1 associated ATM activator 1)
- ADRM1 (ADRM1 26S proteasome ubiquitin receptor)
- FBXL6 (F-box and leucine rich repeat protein 6)
- TMEM150A (transmembrane protein 150A)
- HACL2 (2-hydroxyacyl-CoA lyase 2)
- TMED1 (transmembrane p24 trafficking protein 1)
- CORO1B (coronin 1B)
- SCAP (SREBF chaperone)
- TPRA1 (transmembrane protein adipocyte associated 1)
- SLC39A7 (solute carrier family 39 member 7)
- GPAA1 (glycosylphosphatidylinositol anchor attachment 1)
- GLTPD2 (glycolipid transfer protein domain containing 2)
- LMF2 (lipase maturation factor 2)
- YIF1A (Yip1 interacting factor homolog A, membrane trafficking protein)
- SURF4 (surfeit 4)
- PCYT2 (phosphate cytidylyltransferase 2, ethanolamine)
- SLC39A1 (solute carrier family 39 member 1)
- COASY (Coenzyme A synthase)
- MOGS (mannosyl-oligosaccharide glucosidase)
- TMEM120A (transmembrane protein 120A)
- MUL1 (mitochondrial E3 ubiquitin protein ligase 1)
- CACFD1 (calcium channel flower domain containing 1)
- PPP1R16A (protein phosphatase 1 regulatory subunit 16A)
- SPATA2L (spermatogenesis associated 2 like)
- ZNHIT2 (zinc finger HIT-type containing 2)
- SLC25A10 (solute carrier family 25 member 10)
- DGAT1 (diacylglycerol O-acyltransferase 1)
- SLC25A1 (solute carrier family 25 member 1)
- GAA (alpha glucosidase)
- ADCK5 (aarF domain containing kinase 5)
- MVK (mevalonate kinase)
- TUT1 (terminal uridylyl transferase 1, U6 snRNA-specific)
- MVD (mevalonate diphosphate decarboxylase)
- RHBDD3 (rhomboid domain containing 3)
- OSGIN1 (oxidative stress induced growth inhibitor 1)
- NEU1 (neuraminidase 1)
- ATG101 (autophagy related 101)
- LYPLA2 (lysophospholipase 2)
- RAB40C (RAB40C, member RAS oncogene family)
- CLPTM1 (CLPTM1 regulator of GABA type A receptor forward trafficking)
- PEX14 (peroxisomal biogenesis factor 14)
- ZGPAT (zinc finger CCCH-type and G-patch domain containing)
- NAGLU (N-acetyl-alpha-glucosaminidase)
- SLC35A2 (solute carrier family 35 member A2)
- SIRT6 (sirtuin 6)
- MLF2 (myeloid leukemia factor 2)
- ABCB8 (ATP binding cassette subfamily B member 8)
- LMAN2 (lectin, mannose binding 2)
- WDR24 (WD repeat domain 24)
- SLC67A1 (solute carrier family 67 member 1)
- ECI1 (enoyl-CoA delta isomerase 1)
- SLC35C1 (solute carrier family 35 member C1)
- NCLN (nicalin)
- SCYL1 (SCY1 like pseudokinase 1)
- TP53I13 (tumor protein p53 inducible protein 13)
- GRINA (glutamate ionotropic receptor NMDA type subunit associated protein 1)
- HYAL2 (hyaluronidase 2)
- PEMT (phosphatidylethanolamine N-methyltransferase)
- RCE1 (Ras converting CAAX endopeptidase 1)
- GNB2 (G protein subunit beta 2)
- ESRRA (estrogen related receptor alpha)
- REEP6 (receptor accessory protein 6)
- COPE (coat protein complex I subunit epsilon)
- YIPF2 (Yip1 domain family member 2)
- AMDHD2 (amidohydrolase domain containing 2)
- ITPKC (inositol-trisphosphate 3-kinase C)
- POR (cytochrome p450 oxidoreductase)
